Organism: Mus musculus
Source: miEAA, GO Annotations indirect mature

microRNAs (447):
mmu-miR-1897-5p, mmu-miR-30c-5p, mmu-miR-466f, mmu-miR-140-5p, mmu-miR-181b-5p, mmu-miR-24-3p, mmu-miR-5110, mmu-miR-125a-5p, mmu-miR-34a-3p, mmu-miR-3095-5p, mmu-miR-20a-5p, mmu-miR-1906, mmu-miR-132-3p, mmu-miR-410-3p, mmu-miR-194-5p, mmu-miR-876-5p, mmu-miR-290a-5p, mmu-miR-122-5p, mmu-miR-150-5p, mmu-miR-2183, mmu-miR-27a-3p, mmu-miR-130a-3p, mmu-miR-501-3p, mmu-miR-302b-3p, mmu-miR-433-3p,
mmu-miR-204-5p, mmu-miR-382-5p, mmu-miR-101b-3p, mmu-miR-466q, mmu-miR-465b-5p, mmu-miR-217-5p, mmu-miR-467e-5p, mmu-miR-697, mmu-miR-3971, mmu-miR-339-5p, mmu-miR-7680-3p, mmu-miR-344e-3p, mmu-miR-425-5p, mmu-miR-331-5p, mmu-miR-126a-3p, mmu-miR-466g, mmu-miR-1b-5p, mmu-miR-10a-5p, mmu-miR-1224-5p, mmu-miR-509-5p, mmu-miR-3097-5p, mmu-miR-501-5p, mmu-miR-465c-5p, mmu-miR-107-3p, mmu-miR-291a-3p,
mmu-miR-146a-5p, mmu-miR-875-3p, mmu-miR-690, mmu-miR-344c-3p, mmu-miR-449c-5p, mmu-miR-741-3p, mmu-miR-295-5p, mmu-miR-451a, mmu-miR-148b-3p, mmu-miR-24-2-5p, mmu-miR-467f, mmu-miR-1264-5p, mmu-miR-3085-3p, mmu-miR-297b-5p, mmu-miR-3079-5p, mmu-miR-184-3p, mmu-miR-466f-5p, mmu-miR-28c, mmu-miR-143-5p, mmu-miR-511-3p, mmu-miR-7b-5p, mmu-miR-1264-3p, mmu-miR-590-3p, mmu-miR-338-5p, mmu-miR-331-3p,
mmu-miR-29c-3p, mmu-miR-692, mmu-miR-1894-5p, mmu-miR-466n-5p, mmu-miR-124-3p, mmu-miR-144-3p, mmu-miR-335-3p, mmu-miR-3059-5p, mmu-miR-200a-3p, mmu-miR-873a-5p, mmu-miR-709, mmu-miR-673-5p, mmu-miR-466j, mmu-miR-3964, mmu-miR-804, mmu-miR-29a-3p, mmu-miR-340-5p, mmu-miR-669n, mmu-miR-15b-5p, mmu-miR-133a-3p, mmu-miR-125b-1-3p, mmu-miR-466o-3p, mmu-miR-1191b-3p, mmu-miR-155-3p, mmu-miR-223-3p,
mmu-miR-448-5p, mmu-miR-3070-2-3p, mmu-miR-96-5p, mmu-miR-1933-3p, mmu-miR-145a-5p, mmu-miR-105, mmu-miR-3071-5p, mmu-miR-1188-5p, mmu-miR-96-3p, mmu-miR-22-3p, mmu-miR-136-5p, mmu-miR-34a-5p, mmu-miR-669f-3p, mmu-miR-5133, mmu-miR-466l-3p, mmu-miR-1929-5p, mmu-miR-544-5p, mmu-miR-30e-5p, mmu-miR-743b-3p, mmu-miR-1843a-5p, mmu-miR-148a-3p, mmu-miR-302d-3p, mmu-miR-717, mmu-miR-5125, mmu-miR-320-3p,
mmu-miR-327, mmu-miR-18b-5p, mmu-miR-590-5p, mmu-miR-125a-3p, mmu-miR-3473d, mmu-miR-301a-3p, mmu-miR-3969, mmu-miR-694, mmu-miR-1955-3p, mmu-miR-3967, mmu-miR-34c-5p, mmu-miR-381-3p, mmu-miR-344-3p, mmu-miR-669i, mmu-miR-467h, mmu-miR-1187, mmu-miR-466e-5p, mmu-miR-466d-5p, mmu-miR-1949, mmu-miR-323-5p, mmu-miR-7a-5p, mmu-miR-302a-3p, mmu-miR-3087-3p, mmu-miR-466n-3p, mmu-miR-5101,
mmu-miR-449a-5p, mmu-miR-3088-3p, mmu-miR-1843b-5p, mmu-miR-222-3p, mmu-miR-1199-5p, mmu-miR-344f-5p, mmu-miR-344d-3p, mmu-miR-1894-3p, mmu-miR-27b-3p, mmu-miR-654-3p, mmu-miR-669h-3p, mmu-miR-365-3p, mmu-miR-203-5p, mmu-miR-1198-5p, mmu-miR-3472, mmu-miR-16-5p, mmu-miR-200b-3p, mmu-miR-540-3p, mmu-miR-669m-5p, mmu-miR-3089-5p, mmu-miR-3095-3p, mmu-miR-1930-5p, mmu-miR-3572-3p, mmu-miR-712-5p, mmu-miR-130b-3p,
mmu-miR-883a-5p, mmu-miR-764-3p, mmu-miR-1969, mmu-miR-541-5p, mmu-miR-3061-3p, mmu-miR-294-3p, mmu-miR-466p-5p, mmu-miR-206-3p, mmu-miR-211-5p, mmu-miR-23a-5p, mmu-miR-188-5p, mmu-miR-15a-5p, mmu-miR-384-3p, mmu-miR-2139, mmu-miR-1a-3p, mmu-miR-5130, mmu-miR-3076-3p, mmu-miR-3473c, mmu-miR-1941-5p, mmu-miR-203-3p, mmu-miR-149-5p, mmu-miR-1306-5p, mmu-miR-377-3p, mmu-miR-210-3p, mmu-miR-3081-3p,
mmu-miR-760-3p, mmu-miR-1195, mmu-miR-574-5p, mmu-miR-129-5p, mmu-miR-345-3p, mmu-miR-670-5p, mmu-miR-291b-3p, mmu-miR-361-5p, mmu-miR-146a-3p, mmu-miR-494-3p, mmu-miR-2861, mmu-miR-3470a, mmu-miR-7650-3p, mmu-miR-5114, mmu-miR-23b-5p, mmu-miR-669a-3p, mmu-miR-3097-3p, mmu-miR-499-5p, mmu-miR-17-5p, mmu-miR-3102-5p, mmu-miR-378a-3p, mmu-miR-29b-3p, mmu-miR-125b-2-3p, mmu-miR-3103-3p, mmu-miR-3098-3p,
mmu-miR-20b-5p, mmu-miR-19a-3p, mmu-miR-3057-3p, mmu-miR-21a-5p, mmu-miR-759, mmu-miR-3073a-5p, mmu-miR-296-5p, mmu-miR-450b-3p, mmu-miR-1192, mmu-miR-664-3p, mmu-miR-669j, mmu-miR-384-5p, mmu-miR-5119, mmu-miR-188-3p, mmu-miR-1298-5p, mmu-miR-9-5p, mmu-miR-3074-1-3p, mmu-miR-208a-3p, mmu-miR-486a-5p, mmu-miR-376b-3p, mmu-miR-5113, mmu-miR-7018-3p, mmu-miR-1943-5p, mmu-miR-696, mmu-miR-30b-5p,
mmu-miR-34b-5p, mmu-miR-669m-3p, mmu-miR-5121, mmu-miR-301b-3p, mmu-miR-297c-5p, mmu-miR-1197-3p, mmu-miR-449b, mmu-miR-295-3p, mmu-miR-23b-3p, mmu-miR-466p-3p, mmu-miR-3475-3p, mmu-miR-1927, mmu-miR-374c-5p, mmu-miR-883a-3p, mmu-miR-181a-5p, mmu-miR-3108-5p, mmu-miR-362-5p, mmu-miR-3064-5p, mmu-miR-466i-3p, mmu-miR-665-3p, mmu-miR-703, mmu-miR-875-5p, mmu-miR-497a-5p, mmu-miR-1251-5p, mmu-miR-503-5p,
mmu-miR-224-5p, mmu-miR-3067-5p, mmu-miR-297a-5p, mmu-miR-99b-5p, mmu-miR-5107-5p, mmu-miR-30a-5p, mmu-miR-883b-3p, mmu-miR-5098, mmu-miR-3074-2-3p, mmu-miR-568, mmu-miR-708-5p, mmu-miR-28a-5p, mmu-miR-329-3p, mmu-miR-466a-5p, mmu-miR-128-3p, mmu-miR-1193-3p, mmu-miR-195a-5p, mmu-miR-882, mmu-miR-26a-5p, mmu-miR-31-5p, mmu-miR-1950, mmu-miR-544-3p, mmu-miR-1946a, mmu-miR-466l-5p, mmu-miR-106b-5p,
mmu-miR-672-3p, mmu-miR-143-3p, mmu-miR-18a-5p, mmu-miR-3057-5p, mmu-miR-466m-3p, mmu-miR-322-5p, mmu-miR-342-3p, mmu-miR-3070-3p, mmu-miR-199a-3p, mmu-miR-337-3p, mmu-miR-429-3p, mmu-miR-743a-3p, mmu-miR-376c-3p, mmu-miR-5135, mmu-miR-3064-3p, mmu-miR-10b-5p, mmu-miR-7023-3p, mmu-miR-29b-1-5p, mmu-miR-465a-5p, mmu-miR-294-5p, mmu-miR-761, mmu-miR-208b-3p, mmu-miR-466d-3p, mmu-miR-3066-5p, mmu-miR-466i-5p,
mmu-miR-674-5p, mmu-miR-129-2-3p, mmu-miR-1960, mmu-miR-1981-5p, mmu-miR-298-5p, mmu-miR-7068-3p, mmu-miR-500-3p, mmu-miR-363-5p, mmu-miR-693-5p, mmu-miR-1904, mmu-miR-28b, mmu-miR-546, mmu-miR-1907, mmu-miR-450b-5p, mmu-miR-721, mmu-miR-434-3p, mmu-miR-369-3p, mmu-miR-1936, mmu-miR-212-3p, mmu-miR-185-5p, mmu-let-7b-5p, mmu-miR-201-5p, mmu-miR-677-5p, mmu-miR-705, mmu-miR-374b-5p,
mmu-miR-539-5p, mmu-miR-370-3p, mmu-miR-26b-5p, mmu-miR-693-3p, mmu-miR-714, mmu-miR-300-3p, mmu-miR-3110-5p, mmu-miR-453, mmu-miR-669o-3p, mmu-miR-297b-3p, mmu-miR-152-3p, mmu-miR-1971, mmu-miR-669a-3-3p, mmu-miR-324-3p, mmu-miR-669k-3p, mmu-miR-207, mmu-miR-883b-5p, mmu-miR-532-3p, mmu-miR-3113-5p, mmu-miR-342-5p, mmu-miR-200c-3p, mmu-miR-103-3p, mmu-miR-495-3p, mmu-miR-881-3p, mmu-miR-5129-5p,
mmu-miR-93-5p, mmu-miR-467g, mmu-miR-190a-5p, mmu-miR-669b-5p, mmu-miR-34b-3p, mmu-miR-1903, mmu-miR-758-3p, mmu-miR-362-3p, mmu-miR-134-5p, mmu-miR-212-5p, mmu-miR-133b-3p, mmu-miR-3112-5p, mmu-miR-466f-3p, mmu-miR-466m-5p, mmu-miR-3058-5p, mmu-miR-615-5p, mmu-miR-1946b, mmu-miR-466c-3p, mmu-miR-101a-3p, mmu-miR-182-5p, mmu-miR-205-5p, mmu-miR-142a-3p, mmu-miR-543-3p, mmu-miR-706, mmu-miR-3065-5p,
mmu-miR-292a-5p, mmu-miR-3082-5p, mmu-miR-3100-3p, mmu-miR-330-5p, mmu-miR-139-5p, mmu-miR-466b-3p, mmu-miR-539-3p, mmu-miR-466a-3p, mmu-miR-208a-5p, mmu-miR-666-3p, mmu-miR-17-3p, mmu-miR-878-5p, mmu-miR-466h-5p, mmu-miR-466e-3p, mmu-miR-129-1-3p, mmu-miR-30d-5p, mmu-miR-686, mmu-miR-155-5p, mmu-miR-3106-5p, mmu-miR-3470b, mmu-miR-680, mmu-miR-214-3p, mmu-miR-1967, mmu-miR-448-3p, mmu-miR-153-3p,
mmu-miR-151-5p, mmu-miR-183-5p, mmu-miR-466k, mmu-miR-592-5p, mmu-miR-455-3p, mmu-miR-5127, mmu-miR-1896, mmu-miR-7663-5p, mmu-miR-3072-3p, mmu-miR-5099, mmu-miR-216a-5p, mmu-miR-199a-5p, mmu-miR-367-3p, mmu-miR-19b-3p, mmu-miR-106a-5p, mmu-miR-221-3p, mmu-miR-669c-3p, mmu-miR-375-3p, mmu-miR-687, mmu-miR-125b-5p, mmu-miR-3473a, mmu-miR-142a-5p

microRNA set: protein kinase binding (GO:0019901)
